hsa-miR-3613-5p
Homo sapiens, DIANA-TarBase v9

Targets supported by Chimeric fragments (2):
LRCH1, PTGES3

Targets supported by Chimeric fragments, PAR-CLIP (1):
ZNF711

Targets supported by HITS-CLIP (345):
RAD50, MYO9A, STMN2, CDH4, GRIK1, SPOCK2, ZEB2, LMLN, ZMYM6, BCL6, RALGPS2, PRKDC, POMT1, COPS3, SACK1H, WRNIP1, CNTN2, VMP1, NCEH1, LAMA3, MYOM2, RSL24D1, ZBED4, H2AC20, IFT57,
DCUN1D1, CCP110, TRIM24, MAN1A2, PRSS23, WSB2, NRXN1, FREM2, NELL1, NAV1, ANTXR2, RAB11FIP4, PSME3IP1, KIAA1549, ENSG00000283782, NAGA, XPNPEP3, MAP1B, BRAF, SEPTIN7, SRPK1, RABGAP1, ENSG00000271741, RASL11B, ME3,
TGFBR1, ACACA, DCUN1D5, UBASH3B, SLC6A13, NISCH, TBX2, RFC1, TMEM170A, DHPS, DET1, ADIPOR2, FHL1, BRCA2, GPAT3, TBR1, SNX2, CPA4, PXK, MGST3, RB1CC1, FRMD6, SOS1, GRIN2A, SMARCE1,
PCDH7, CDR2, CCNK, PLCL1, CD151, PREP, ENSG00000285589, KAT6A, GLUD2, EHD4, CNOT9, PAPSS1, TACC2, MAOB, EMSY, PHAF1, ENSG00000290315, CRIM1, OXA1L, DSCAM, HEG1, KIF1A, MDN1, LRFN1, NRXN3,
LRP8, WWC1, KHDRBS2, ENSG00000264058, CELSR2, CLIP1, ENSG00000173867, TMEM131, LZIC, STC1, SPTLC3, EHD2, HIPK3, PDS5A, SLC9A6, OGDHL, DCTN1, SLC35G2, UBXN7, STK3, DST, RNF216, DOCK4, BRCA1, PAN3,
THOC1, IPO9, OSBPL8, MNS1, REEP1, UNC45A, EIF2B4, RRAGC, SYNE2, WAPL, THOC2, SNAPIN, AFF3, SPARC, ISCA1, NCKAP1, ZBTB26, NCDN, ZNF143, BBX, PRKCE, PDE7B, RNASEH2B, EDIL3, IK,
PPM1E, TTN, PPM1F, RNGTT, TUT7, RNF40, LZTFL1, GIMAP8, COXFA4, COL18A1, RELCH, ZDHHC7, MBTPS1, MARS1, CERS2, ABTB2, HIPK2, AKAP6, ACSS2, SLC33A1, MAPK1IP1L, C9orf78, KBTBD3, TRIM33, EFTUD2,
NRCAM, RRBP1, GTPBP10, MSMO1, HELLS, RAPGEF2, ZIC5, TARS1, ZFX, PFDN1, XPO1, PWWP3A, MKLN1, VPS35, IKZF2, HLTF, FAM13B, ENSG00000255508, TCFL5, EEF1G, SETX, CDC40, BTAF1, STRBP, DDX21,
PIK3R1, UBE2V1, SEC31A, DDX3Y, CUL4B, EXOC6B, INHBB, ENSG00000284952, CERT1, PATL1, UTRN, NUTF2, RNF145, APPBP2, ZNF407, RIMS3, SCN4B, RABGAP1L, EIF2AK4, METTL22, ANLN, PLEKHA5, GALNT6, MAP3K1, RICTOR,
OPCML, PEDS1-UBE2V1, DDX17, NPAS3, MEGF9, LRP6, ABHD13, CDH11, EPG5, ZNF507, COPA, DGKD, MINK1, SRGAP1, ZNF740, TNKS2, GOLGA3, CYFIP2, PCDH9, XPO6, PPFIA1, GPCPD1, HSPA1A, MOXD1, RABGGTA,
TOB1, DCTN2, ITFG1, KNDC1, HIC2, BLTP3B, SCAP, FLCN, ITGB1BP1, RTN3, JADE1, NUP155, FBXO11, HNRNPUL2, CACNB4, INPP5A, USP24, AFF4, RPL38, SRRM4, NIN, MPDZ, MORF4L1, TAF5L, PARP6,
KALRN, THBS2, FNBP1L, STAT3, STXBP5, SNAP91, TLE3, TENT5C, PPP2CA, INPP4A, NDRG4, ADGRB1, HCFC2, PELI1, MED16, SPTAN1, IRS1, ANGEL1, SYNGAP1, MMP16, MECOM, SPAG5, MOCS2, WDR7, GTF3C2,
NR2E1, MIF, GORASP2, HNRNPLL, IMMT, TCF25, WDR26, ZC3H13, SLC66A1, ATXN10, BECN1, NTRK2, ZBTB7A, CBR1, NFE2L1, PSD3, MAMLD1, GNAI3, CADPS2, ACTR3, IGF1R, SFXN1, EED, AASS, KPNA3,
UCHL5, LRRFIP2, MBNL2, SMURF1, PGM2L1, SKI, APPL1, NIPBL, FBXL17, PUS7, CNTNAP5, TAOK1, ATP2B4, MICU3, ZBTB34, LATS1, TOX4, TRIM37, ATG13, HNRNPUL2-BSCL2

Targets supported by HITS-CLIP, PAR-CLIP (131):
ABI1, ACTR1B, ADCY1, ANP32B, AP3S1, ARFGEF1, ARIH1, ATF2, ATP6V1A, AVL9, BCL2L11, BICRA, BTBD7, BUB1, CAB39, CCND2, CCNT2, CCT8, CENPF, CIAO2A, CLTC, CNST, COPB1, CREBBP, CTDSPL2,
CTNND2, CUL1, DDX1, DHX36, DYNC1H1, EIF3A, EIF3M, ENSG00000251357, ETF1, EZH2, FAR1, FEM1B, FLNA, FN1, FNDC3B, FRS2, FZD3, G2E3, GATA2, GATAD2B, GLS, GNAS, GNB1, HECTD1, HIPK1,
HK2, HNRNPDL, HSP90AB1, HUWE1, IFRD2, INO80D, ITGA2, ITGB4, KCTD20, KIF5B, KLHL15, KMT2D, KMT5B, KPNB1, LARP4B, MAP4K4, MAP4K5, MAPK6, MED13, MED8, MSL2, MYH9, NACC1, NBEAL2, NCOA2,
NCOA6, NFAT5, NHLRC2, NHSL3, NPTN, NUFIP2, PAFAH1B2, PDS5B, POLE, PPP1CC, PRPF8, PRR12, PRRC2C, PSMD3, PTBP1, PURA, PXN, QRICH1, QSER1, RC3H2, SBNO1, SCAF8, SETD5, SF3B3, SIPA1L1,
SLC20A1, SMARCA4, SMCHD1, SMURF2, SPEN, SRSF10, SSR2, STIP1, STRN4, SULF2, SUPT16H, SYNCRIP, TCF7L2, THBS1, TMEM248, TRRAP, TSC22D1, UBA1, UBE2O, UBR5, USP1, USP15, VAPA, VPS13D, WAC,
WDFY3, ZBTB20, ZC3H12C, ZFYVE21, ZNF207, ZNF652

Targets supported by HITS-CLIP, PAR-CLIP, qCLASH (1):
- VIM (vimentin)

Targets supported by PAR-CLIP (992):
DLG3, MT-CO3, NKX3-1, CNOT6, PLAGL1, ADGRL1, AKIRIN1, RPL26, ABHD3, CC2D1B, NOL9, PLEKHM2, ZNF24, RBM33, VASP, SPTBN1, BMP2, NRARP, H2AC17, WBP1L, MDM2, CASP8AP2, NUCKS1, RAB14, TIMM22,
COPS5, UBE2Q1, HMGXB4, LRRC58, GJA1, FANCF, DNAJB6, MYL12B, DEF8, HSP90B1, HDLBP, CSTF1, IDH3B, TUBGCP4, SERTAD2, RNF111, SERINC1, H2BC11, IST1, SRRT, CYP51A1, CTBP1, ZBTB11, ITGAV, KMT2A,
TOB2, DNAJC9, HK1, SRSF11, AP2B1, WDR6, SLC38A1, FUS, ATOSA, CYRIB, TLK2, MYO19, H3C14, REXO1, TNRC6A, TSC2, USP10, MCM3, PRNP, DNAJC2, DUSP1, CAMTA1, HSPA5, RAB5C, LUC7L3,
MRPL51, LRRC41, THOC7, NR1D2, H2BC15, PPP2R2A, AP3D1, DLG1, KMT2B, AR, LMNB2, PDZD8, BLTP1, GAPDH, MLEC, SC5D, NKTR, TMEM222, CD47, MED13L, KIF18B, RPS24, PLEC, PMEPA1, TANC2,
DDX54, AZIN1, SAR1A, CISD2, SNRPD1, NREP, DYNLL2, SLC35B2, ATP13A3, COX7B, TMPO, RBM25, DENND1B, ID2, TWF1, PTPRJ, PTPRK, ZBTB40, DNAJB14, PYCR1, HGS, ICE1, AGO1, CD164, TASOR2,
UBE3A, VPS29, PTK7, LAMP1, CPSF3, FLII, ATP6V1C1, CGGBP1, AIMP1, YARS1, WDR20, NIPA2, ANP32A, ATAD3B, SEH1L, SHC1, ZIC2, BCOR, ZNF532, NCOA3, EFR3A, PTP4A2, H2BC9, RABEPK, PPP6C,
DENND5A, HNRNPH3, TBL1XR1, NDUFB8, EIF3C, SRPRA, ITGA8, RPL13A, ZNF383, PFKM, DNMT3A, ANO1, ERGIC2, CALM2, ZNF592, DHX30, ILF2, SEC24C, NDUFA2, PHF12, PPP3R1, EPHB6, FBXO28, WDR73, NAA50,
MBTD1, TRMT1, PRKCD, TRIM28, SFPQ, SDAD1, GMFB, SLC16A1, USP45, RBBP4, NCAPG2, UQCRC1, CTNNB1, ONECUT2, DYNLT1, CEBPG, CFH, PABPC3, PHGDH, NUP188, HYOU1, DSG2, HIF1A, OSER1, EVI5,
NUSAP1, CSNK1A1, MIGA1, ZDHHC3, PSMD12, SNAP29, TJAP1, CUL2, SEC23IP, QRSL1, MDK, SEC11A, ZNF410, ISL1, H2BC8, FARSA, SETD1B, SCYL1, RPS19, MRPL27, UGDH, ZFR, ARHGAP21, NOC3L, CANT1,
MAF1, DHX38, PLRG1, DCPS, FBXO9, PPP1R37, REEP4, FIBP, NR2C2AP, DDB1, ATP2A2, RBM4, ADRM1, LRPPRC, GLO1, ADAM10, MT-CO2, ABL1, ZNF569, VAMP7, FAM135A, PTCH1, PTAR1, MICAL3, G3BP2,
RBM4B, ARL8B, IGBP1, H1-0, ZNF91, CCN1, RNASEH2A, SCYL2, UNC5D, EIF1AX, UGP2, ZNF460, PRDM4, LONRF1, PPP1R15B, UBA2, GRHPR, SLC25A32, CAND1, UNC119B, EVPL, FMNL2, SNRPD3, CAP1, PDIA4,
TEF, ATAD5, SPPL2B, MRPS27, KNTC1, RANBP6, PSMD2, UBB, EXOC8, CBX5, CCNB1, PTCD3, OTULIN, CNOT4, MPRIP, PTTG1IP, L3MBTL2, KPNA1, OSGIN2, HNRNPM, SPRY4, ZNF451, FBXW5, CALM1, FANCI,
ALKBH5, MCM4, PSMD13, GNA13, NRIP1, RPL32, SEPHS1, INSM1, CPNE2, BICD2, IRX3, PGAM1, FAT1, SPOCD1, CELSR3, SARS1, UNC13B, COLGALT1, MATR3, ASF1A, NUCLEOLIN, ZZEF1, SMC1A, C5orf24, ZEB1,
C14orf119, CRK, PLCB3, MCM5, UGCG, KLK4, UBA52, SMG1, BLTP2, PELO, TRIM71, GPX4, CCT4, ZZZ3, TKT, NUDT21, HNRNPA2B1, UBC, TIAL1, DOCK9, PFN1, DMXL2, SLC38A2, TACO1, ATAD1,
SHISA5, POLE2, HLA-DQA1, PRPF38B, CMYA5, IGF2BP1, GMPS, EEF2, H2BC12, ZBTB39, SHMT2, USP36, ZFP82, PGRMC2, FUT8, LIMS4, RCBTB1, NUP85, AURKB, ETV3, SDF4, NDUFA12, DNAJB1, ERBIN, EPHA6,
BEND3, SNRPB2, USP34, SRCAP, MPHOSPH9, SLC37A4, SAMD4A, SRSF1, DDR1, NARS1, TRIO, DDX24, PCBP1, NOP10, RLIM, FASN, DDIAS, USP30, GNB2, ATP1A3, ARHGDIA, PRKCSH, RLF, RPL27A, LONP1,
SAMD8, PSMB1, KLHDC10, ITGAE, P4HB, TMEM87A, MEF2D, HACD3, C11orf58, FBXO45, PHB2, MAX, EMP2, ZBTB24, DNAJC21, PABPN1, TSEN54, PPP3CB, CHD8, THAP5, UHMK1, SGK3, ZMIZ1, CHAC1, KMT2E,
API5, NCAPG, DAZAP1, MTCH1, CELF1, GANAB, FBXL5, H4C1, ERH, SLC29A1, RFWD3, CACTIN, ASF1B, BCL7A, ERCC3, PPM1A, MAFF, AP2M1, PEA15, IL1B, SERPINB5, ATXN1L, TSPAN17, CHERP, CDV3,
EPS8, GOT1, SNAP47, RAB10, USP11, UBE2W, NSL1, ARPP19, PHF3, ZNF620, SP3, ENSG00000254692, C21orf91, KRT86, CDCP1, NRBP1, DYRK1A, TAF6, CTNNA1, RBBP6, CSNK1G2, EDRF1, SPTBN2, CLPTM1, SMAD7,
USP5, SNRPD2, FAM120A, GADD45A, SRM, CPD, ENSG00000284292, ARPC5, ABHD17B, UBL3, ALDH1A3, AKT2, NETO2, ARID1A, NUS1, KIF22, NUP54, AKAP9, PUM2, HMGCS1, ARAF, SMARCD2, SLCO4A1, SCD, PIGS,
TM9SF2, LMAN2L, ARID5A, EI24, CKAP2, EMD, SELENOS, UBAP2L, UTP3, GGA3, VTA1, RNF38, NCAPH, MYC, SLC6A6, AKAP12, WDR1, ZNF664, DCAF7, SDHB, EIF3H, SPMIP1, SIRT1, EZR, SNX13,
ENSG00000259171, ATL2, KPNA2, WASF2, JMJD1C, STARD7, MED1, ZNFX1, TPP1, MRPL2, USP19, TBC1D8, RPL8, SLC25A6, NR1H2, LRRC8E, STT3B, NSD1, RPS6KB1, SPATA2, RBM26, RPL12, PSMC4, RAC1, METTL18,
HP1BP3, NELFE, JAG1, URB2, CYP2S1, KCTD15, EPRS1, ATXN1, ZMYM2, MT-ND1, MSI1, MET, UBE2D3, ASCC3, MLX, BAG5, H2BC7, HSPA13, SPPL3, KIDINS220, TNFAIP3, NR2F2, GPBP1, HNRNPR, TP53,
RIPK4, OAS3, POGK, SIK1, NCOR1, TALDO1, PRRC2A, MRPS18B, COG1, DMPK, SPTSSA, SNRPE, ARK2N, FLAD1, MYBL2, STARD4, NAMPT, VPS28, IRAK1BP1, H2BC4, GATA6, YME1L1, PSMG2, NR2F1, NUMA1,
SSR3, PSMC3, PHF8, TPX2, MT-ND5, IKZF5, YOD1, NDFIP1, IVD, N4BP2L2, ARF6, RPS6KC1, HNRNPA1, KANSL1, CDC34, SLAIN2, SCARA3, KMT2C, CTSA, SPPL2A, TTLL11, ZRANB2, EPHX1, WNK1, TRAPPC5,
BTG1, FOXJ3, RNF139, TMED2, TENT4A, HM13, PITX1, USP31, ATG9A, AUNIP, DAXX, CAMTA2, CEP295, PDHA1, ENO1, MXD3, PTPRF, HLA-B, KRAS, SEPTIN9, PTBP3, NR3C1, FGF13, YPEL5, SON,
AP1G2, MARCHF6, KNL1, SLC2A1, TUBB4B, H3-5, GAPVD1, APOL6, EIF2S3, WTAP, FOXM1, FGFR3, PRKAA2, OGT, EIF4G2, ZNF638, BAZ1B, RAD1, NOP58, ZBTB1, UNC13A, ABCC4, HNRNPH1, MED23, LDLR,
ZFPL1, UBE2A, ZNF644, RDH11, LRRC8C, POLR2A, SMC3, YWHAB, DNAJB9, KCMF1, DHX29, GALNT2, KCTD10, YTHDF3, LEPROT, TMA16, MAPKAPK2, FAM91A1, RTRAF, UBE2I, FXR1, PPP3CA, KIAA0232, FOXA1, MYO5A,
DGUOK, PPP2CB, SNRPF, ABCF2, CLK2, CCNT1, SOCS7, DTL, ACSBG1, ZNF292, CIITA, SEC24A, TOR1B, TMED7, AKIRIN2, GLB1, IARS1, CDKN1B, PSMD8, ABHD2, DEK, PSMA7, DCAF12, GPBP1L1, TFRC,
MDC1, SETD2, SLC39A7, ENC1, ELAVL1, KHDC4, CNIH1, NOTCH1, RBM12, SRRM2, H3-3B, TMED7-TICAM2, NDUFA9, AFF1, PXDN, CYB561, RAB11A, ARIH2, ASH1L, TOP1, SSR1, MBNL1, BRD4, CALR, ENSG00000260836,
IGFBP4, NOLC1, SRF, RXRB, RNF6, DCTN5, PAXBP1, EP300, REST, RAP1A, ZMAT2, NRAS, UBAP1, DICER1, DPH1, TMF1, INSIG1, LEPROTL1, ANKRD18B, SLC44A2, KCNMA1, MSI2, TXNL4A, LIMS3, ATP13A2,
DOCK7, KHSRP, CLSPN, SF3B1, ELF3, TNFAIP1, FAU, YWHAG, LAMP2, CITED2, BRD2, CLEC16A, SF3B4, TOP2B, UBE2V2, NFKBIA, ANKRD17, FRYL, PRDM2, FHL2, H1-4, DDX39B, PPP2R5D, SOCS5, AGO2,
MECP2, ACTG1, MCMBP, TMEM9, SLC2A4RG, RFC4, ANKRD12, CARM1, CSDE1, GINS3, ASIC3, CNOT1, CCAR2, POGZ, HCFC1, GPI, FIS1, TTPA, H2BC26, CCDC183, TCERG1, TXNDC5, RAN, RRP12, EIF3I,
KPNA4, ATRX, YTHDF1, PEX13, SLC32A1, ZNF724, ECPAS, MRPS2, KDM6B, RESF1, COA7, RAD54B, ZNF681, MGAT1, PURB, MYL12A, MCM7, ANKLE2, ILF3, BIRC6, ABCA2, RPS11, ITGB1, PMM2, ATP6V1F,
BTBD3, RBM5, CPSF1, DNAJA2, MIS18A, SREK1, FMR1, MOGS, YARS2, RBCK1, ZBTB41, DENND4B, SLC35F5, CDS2, INO80, MBD1, FAM222B, ATAT1, LCOR, NECTIN1, CCNG1, PMAIP1, CFL2, SIAH1, PSMD14,
KRIT1, ZNF618, BRK1, SET, INTS12, TRA2B, LRRC57, TUBB, KCNH6, NACA2, ATP6AP2, MTARC1, STMN3, G3BP1, PLXNA1, SINHCAF, NACA, FYN, PIP5K1A, WDR37, CDC50A, EEF1A1, BUB3, PISD, RC3H1,
TNRC6B, VCPIP1, RPL28, NDUFB4, ADNP, TMEM107, RPP40, ZNF805, GALNT10, EIF4A1, AGPAT5, HNRNPUL1, IMPDH2, YY1, ARMCX5-GPRASP2, NXF1, HNRNPU, YIPF4, BRPF1, SEC61A1, SLC35H1, TKFC, RAB1A, GART, PRCC,
OTUB1, EXOC7, BTBD1, H2AJ, PPP2R5C, USP38, TBC1D20, ANKRD40, CEPT1, RAD21, ENSG00000197991, ZNF217, IDH3G, MRPL52, ATXN2L, KIF3B, GSK3B, VEZF1, ST14, MAZ, POLD3, SLC7A11, DHX15, QKI, NUB1,
GOT2, COPE, ITGA3, DDX6, ANKRD11, TCF20, COL6A2, RPN1, ATP1A1, UBR4, FRAT2, ARL5B, HDX, ATP2C2, RPL5, TLK1, NELFB, OTUD6B, SUMO3, EHD1, PCMTD1, VARS1, SPRED2, FAM168B, H2BC13,
UBE2K, PPP2R5E, WASHC4, XRCC6, B4GALT5, TICRR, FAM117A, BPTF, SGPP1, TXNRD1, ESPL1, DMWD, IRS2, MUC5B, ASAP1, NT5C3B, DPYSL2

Targets supported by PAR-CLIP, qCLASH (4):
- BRD10 (bromodomain containing 10)
- PABPC1 (poly(A) binding protein cytoplasmic 1)
- HSP90AA1 (heat shock protein 90 alpha family class A member 1)
- CDK6 (cyclin dependent kinase 6)

Targets supported by qCLASH (7):
DSTYK, HMGB2, FNIP1, ZFP36L1, RPS17, ARRDC3, FAM32A
